# PMC6172027-elife-38795-fig2-data2.xlsx-XBP1 RNASeq only-Gene XBP1

Organism: Homo sapiens
Source: Enrichr library Rummagene transcription factors
Set type: gene sets mined from supplementary tables of open-access papers
Resource: https://rummagene.com/

Genes (207):
ACADVL, ADM2, ALDH1L2, ALG5, ARF1, ARL1, ARMCX6, ATP8B1, AZI2, B9D1, BET1, BHLHA15, CADPS2, CALR, CALU, CANX, CCDC110, CCDC181, CCNYL1, CCNYL2, CCNYL3, CDC6, CDK2AP2, CHAC1, CHPF,
CKAP4, CLCC1, CLDN3, CNN2, COG3, COPB2, COPE, COPG1, CPEB3, CREB3L2, CTH, DAP, DDOST, DDR2, DDX49, DERL2, DERL3, DISP2, DNAJB11, DNAJC10, DNAJC12, DNAJC25, DNAJC25-GNG10, DPAGT1, DRC8,
EAF2, EDEM1, EEF1AKMT3, EFNA1, EGF, ENTREP1, ERP44, ESRP1, FAM174B, FBXL16, FBXL6, FBXO16, FICD, FKBP11, FKBP1A, FKBP1C, FNDC3A, FNDC3B, FTSJ1, GMPPB, GOLGB1, GOLPH3L, GORASP2, GPR155, GRK4,
H2BC26, HDLBP, HID1, HM13, HRK, HSD17B8, HSP90B1, HSP90B2P, HSPA5, KATNB1, KCNK6, KIAA0513, KLF15, LIPA, LIPH, LMAN1, LOX, LRRC59, LTK, MACO1, MAGT1, MAN1A1, MCFD2, MCTP2, MESD,
MINDY1, MMP13, MORF4L2, MPC1, MSTO1, MTDH, MYDGF, NFXL1, NKX3-2, NUS1, OSGIN1, P4HB, PALM3, PARM1, PDGFRL, PDIA3, PDIA6, PPIB, PREB, PRRC1, QPCTL, RAB24, RAB26, RAB39B, RAB3D,
RABAC1, RHOQ, RNF113A, RPN1, RPN2, RRBP1, RWDD2A, SEC11C, SEC23B, SEC61G, SEC63, SEL1L, SELENOK, SELENOM, SF3B5, SHCBP1, SIL1, SLC22A17, SLC25A42, SLC2A10, SLC2A14, SLC2A3, SLC30A7, SLC31A2, SLC35B1,
SLC38A10, SLC39A7, SLC52A1, SLC52A2, SLC67A2, SLC6A9, SLC7A11, SLC9D1, SLFN11, SLFN13, SMIM14, SND1, SPCS2, SPCS3, SRP54, SRPRA, SRPRB, SSR4, ST6GALNAC4, STARD5, STC2, STOX2, STRA6, STT3A, STX5,
SUCO, SURF4, SYTL1, TCP10L, TIFA, TM9SF1, TMED10, TMED2, TMED5, TMED7, TMED7-TICAM2, TMEM214, TMEM263, TMEM45A, TRAM1, TSPAN13, TTLL7, TVP23B, TVP23C, TVP23C-CDRT4, TXNDC11, TXNDC15, UAP1, UBA5, UBE2J1,
UFL1, UGDH, USO1, WARS1, WFS1, ZFAND2A, ZNF184

Study: PMC6172027
